Organism: Rattus norvegicus
Source: Gene Ontology annotations
Aspect: biological process
Further genes annotated only to more specific terms: 426
Evidence codes: IDA direct assay; IEA electronic annotation; IMP mutant phenotype; ISO sequence orthology; ISS sequence or structural similarity

Genes annotated directly (4):
- Ica1 (islet cell autoantigen 1): involved in, IMP PMID:18032668
- Dut (deoxyuridine triphosphatase): involved in, IDA PMID:8910358
- Hes1 (hes family bHLH transcription factor 1): involved in, IDA PMID:22302822
- Dab2ip (DAB2 interacting protein): involved in, ISS; ISO

Genes annotated directly: involved in, ISO (11):
Ankra2, Apoe, Cd36, Cd36l1, Hcfc1, Hjurp, Ikbke, Irgm, LOC134486712, Ptpn11, Tnfsf18

Genes annotated directly: involved in, IEA; ISO (5):
Ncln, Insm1, Lats1, Pink1, Traf2

Genes annotated directly: acts upstream of or within, ISO (4):
Aida, Bbs10, Ticam1, Ulk4

GO term: regulation of protein-containing complex assembly
Any process that modulates the frequency, rate or extent of protein complex assembly.
Identifier: GO:0043254
Parent terms: is a regulation of cellular component biogenesis; is a regulation of cellular component organization
Regulates: regulates protein-containing complex assembly
Child terms with annotated genes: regulation of exocyst assembly (2); regulation of synaptic vesicle priming (14); negative regulation of protein-containing complex assembly (150); positive regulation of protein-containing complex assembly (222); regulation of protein polymerization (203); regulation of protein oligomerization (8); regulation of integrin activation (19); regulation of SNARE complex assembly (8); regulation of RNA polymerase II transcription preinitiation complex assembly (9); regulation of podosome assembly (18); regulation of chaperone-mediated protein complex assembly (1); regulation of high-density lipoprotein particle assembly (5); regulation of kinetochore assembly (3); regulation of proteasome assembly (1); regulation of AIM2 inflammasome complex assembly (3); regulation of nodal receptor complex assembly (1); regulation of NLRP3 inflammasome complex assembly (57); regulation of formation of translation preinitiation complex (1); regulation of death-inducing signaling complex assembly (2); regulation of VCP-NPL4-UFD1 AAA ATPase complex assembly (1); regulation of Wnt-Frizzled-LRP5/6 complex assembly (1); regulation of shelterin complex assembly (2); regulation of beta-catenin-TCF complex assembly (2); regulation of telomerase catalytic core complex assembly (2); regulation of apoptosome assembly (2); regulation of clathrin coat assembly (5); regulation of eukaryotic translation initiation factor 4F complex assembly (1); regulation of mediator complex assembly (1)
